cirrhosis, alcoholic; alcoholism
Homo sapiens, Harmonizome dataset GAD Gene-Disease Associations

disease cluster belonging to disease group unknown (Genetic Association Database)

Set type: disease
Association: gene-disease associations curated from genetic association studies
Measurement: genetic association by data aggregation from genome-wide association and other genetic association studies

Genes (8):
- SLC6A4 (solute carrier family 6 member 4)
- GABRA6 (gamma-aminobutyric acid type A receptor subunit alpha6)
- GABRB2 (gamma-aminobutyric acid type A receptor subunit beta2)
- GRIN2B (glutamate ionotropic receptor NMDA type subunit 2B)
- GABRG2 (gamma-aminobutyric acid type A receptor subunit gamma2)
- SLC6A3 (solute carrier family 6 member 3)
- DRD2 (dopamine receptor D2)
- GABRA1 (gamma-aminobutyric acid type A receptor subunit alpha1)
